Organism: Saccharomyces cerevisiae S288C
Source: Saccharomyces Genome Database phenotype annotations

Genes whose perturbation gives this phenotype (10):
- TIP41 (Tip41p): null, classical genetics, rapamycin-induced dephosphorylation of Npr1p is reduced PMID:11741537
- TAP42 (Tap42p): conditional, classical genetics, permissive temperature (24°C), rapamycin-induced dephosphorylation of Gln3p is inhibited in the tap42 mutant PMID:10604478
- TPD3 (protein phosphatase 2A structural subunit TPD3): unspecified, classical genetics, levels of phosphorylated Tap42p are increased relative to rapamycin-treated wt cells, indicating a r PMID:10329624
- SIT4 (type 2A-related serine/threonine-protein phosphatase SIT4): null, classical genetics, rapamycin-induced dephosphorylation of Gln3p is inhibited in the sit4 null mutant PMID:10604478; null, classical genetics, failure of fully dephosphorylate Tip41p in the rapamycin-treated null mutant PMID:11741537; null, classical genetics, reduction in the rapamycin-induced dephosphorylation of Npr1p, implicating Sit4p in the dephosphoryl PMID:11741537; 1 more
- SCH9 (serine/threonine protein kinase SCH9): activation, classical genetics, increased phosphorylation (activation) of Slt2p that is stimulated by rapamycin treatment in the con PMID:38949052
- SAP155 (Sap155p): null, classical genetics, rapamycin-induced dephosphorylation of Npr1p is reduced PMID:11741537
- CDC55 (protein phosphatase 2A regulatory subunit CDC55): unspecified, classical genetics, levels of phosphorylated Tap42p are increased relative to rapamycin-treated wt cells, indicating a r PMID:10329624
- GLC7 (type 1 serine/threonine-protein phosphatase catalytic subunit GLC7): null, classical genetics, block in the dephosphorylation of Rps6a/b in response to TOR inhibition by rapamycin (sirolimus) PMID:26582391
- SHP1 (protein phosphatase regulator SHP1): null, classical genetics, block in the dephosphorylation of Rps6a/b in response to TOR inhibition by rapamycin (sirolimus) PMID:26582391; null, classical genetics, reduction in the dephosphorylation of Rps6a/bp phosphorylated at serine 232 and 233 in cells treated PMID:38605723
- TOR1 (phosphatidylinositol kinase-related protein kinase TOR1): unspecified, classical genetics, phosphorylation of Tap42p is increased relative to rapamycin-treated wt cells, due to differences in PMID:10329624

Phenotype: protein/peptide modification: increased (sirolimus)
Parent terms: is a protein/peptide modification: increased
